# pufa

Organism: Homo sapiens
Source: Harmonizome dataset GeneRIF Biological Term Annotations
Set type: biological term
Association: gene-biological term associations from literature-supported statements describing functions of genes
Measurement: association by literature curation

Genes (24):
LEPR, MIR522, PUM1, TNF, GCKR, BDNF, MMP9, FABP4, SNCA, SDC1, APP, FADS2, ACSL1, TOP2B, PDHA1, PPARA, PLIN4, FADS1, PPARG, CLOCK, PLA2G7, SLC6A4, TOP1, SIRT1
